Organism: Macaca mulatta
Source: Gene Ontology annotations
Aspect: molecular function
Evidence codes: IBA biological aspect of ancestor; IEA electronic annotation

Genes annotated directly (1):
- PIGL (phosphatidylinositol glycan anchor biosynthesis class L): enables, IEA; IBA

GO term: N-acetylglucosaminylphosphatidylinositol deacetylase activity
Catalysis of the reaction: N-acetyl-D-glucosaminylphosphatidylinositol + H2O = D-glucosaminylphosphatidylinositol + acetate. This reaction is the second step of the biosynthesis of glycosylphosphatidylinositol (GPI), used to anchor various eukaryotic proteins to the cell-surface membrane.
Identifier: GO:0000225
Parent terms: is a hydrolase activity, acting on carbon-nitrogen (but not peptide) bonds, in linear amides; is a deacetylase activity
